Transcription factor: ZNF226 (zinc finger protein 226)
Species: Homo sapiens
Database: ChEA3 tissue library, colon
Content: genes co-expressed with the factor in samples of this tissue

Co-expressed genes (300):
MFSD8, RP11-77K12.1, CCDC159, OXNAD1, CAAP1, TRIP4, ABCC11, PIN1, FSAF1, RP11-849H4.2, SPA17, BOLA3, COPS5, SLC29A3, OTUB1, ZNF606, GALT, DCAF6, PCTP, EMC4, MARCHF3, C1orf210, TSLIG1, NDUFA7, PRSS3,
POLR2I, DTNBP1, PEX14, COMMD7, RETREG3, RP11-244H3.4, ECD, DR1, BLOC1S4, BBS1, PSMD10, NDUFC2-KCTD14, TBC1D31, ZNF576, TENT2, RP11-561C5.4, RP11-196G11.1, AUP1, STAM2, ATAT1, GTF2E1, C14orf119, GSS, TMED5, CHMP6,
ATF1, CCL15-CCL14, TMSB4XP4, F8A3, CCNT2, AC104532.2, TMEM69, FARS2, RNF5, ETFRF1, PEX16, CTC-487M23.8, RP11-20I23.3, INTS4, ZNF706, NPHP3-ACAD11, DNAJC15, ZFP64, ZNF691, CDPF1, RNF146, ANKMY1, WASH3P, TMEM143, C19orf53,
RP5-874C20.8, MPV17, MCEE, ABHD13, TCHP, MRFAP1L1, GARIN5A, BFAR, UBE2L5, RP4-613B23.5, MAT2B, COPE, RBX1, PPP1R7, MRPL43, ATP5PF, IQSEC2, AC241585.1, SH3BGRL3, ABHD14B, ORC3, PLPP6, DCAKD, RP11-80H5.5, AC011513.3,
POMK, EXOSC3, TTC33, ZNF507, NOL7, GOLGA7, SPRTN, TMEM230, CAMTA1, DDX20, LRRC24, BTD, NELFE, MANSC1, RP11-371E8.4, ADGRF3, PRR15L, STX8, SQOR, TMEM134, RSBN1L, RNPC3, ATP5MJ, ZNF232, OST4,
CYTH1, AIFM2, PLPBP, ZNRF2, NDUFB6, ATP23, PIP4K2C, SIRT7, GATB, PIGF, CISD1, C1orf52, SUCLG1, FKBP2, ISCA1, NDUFA12, DAD1, COA4, SLC38A6, ZNF767P, SLC25A53, RPS27L, ATP6AP1, HAUS7, TTLL4,
NAA16, STX5, COG1, TMEM187, REEP4, OGDH, UFM1, ABHD8, SYNJ2BP-COX16, PIAS1, DFFB, NUDT16L2P, TAPBP, BORCS8-MEF2B, RP11-26J3.4, CUX1, YIPF5, CCDC7, OSGIN1, NDUFA3, ZNF687, DMAC1, SNURF, ZNF346, PKN2,
PMF1-BGLAP, SOX30, EIF2B1, MIF4GD, FOLR2, METAP1, PTPDC1, RBIS, SLC35E2A, C12orf43, METTL14, KGD4, LAMTOR1, STK16, IFI35, SFXN5, BIN3, LXN, MKRN2OS, AL358852.1, PDCL3, LINS1, CYP39A1, DHRS4, DNAJC17,
SUPT3H, CDK2AP2, RPH3AL, C10orf95, PDSS2, FPGT, RP11-255H23.2, CDADC1, RAD51B, TMLHE, GRHL2, B3GNT8, BRK1, ATOH1, AK8, RIT1, COX6C, ASCC1, RP11-977G19.10, RPP25L, SPIDR, ARL6IP6, SIDT1, ZCCHC10, C9orf152,
ZNF577, SDAD1, CWC22, SPRYD4, PEDS1, YIPF2, LONRF3, JOSD2, TCN2, DPY19L2P3, PIK3R2, TPP1, KXD1, NBR2, PBDC1, C20orf96, PIBF1, PPDPF, AC004980.7, ANG, CXCL14, IAH1, ZNHIT6, CENPM, CARINH,
RAB2A, C19orf67, ANAPC10, MRPL34, GTF3C5, SNAPC2, PSTK, MTRR, UBE2E2, ZSCAN16, BRME1, SLC35A4, PARP3, RP11-404P21.8, RBKS, MTG1, NUPR1, OGFOD1, RAB7A, NAA38, TMEM98, RP11-1134I14.2, PIN4, FLYWCH2, UBA5,
ATXN1, LGALS3, MAP1LC3A, RP11-474G23.1, GNG5, SGSM3, COA5, IFIH1, EAF2, CH507-9B2.1, AP3S2, ANO7L1, PEX11B, RANBP3, NRF1, DDX49, ELP4, RP11-79P5.10, ATP6V0D1, DYNLRB1, TBC1D10A, GPR160, OARD1, MORN2, C2orf76
